GO term: positive regulation of chondrocyte proliferation
Species: Sus scrofa
Database: Gene Ontology annotations
Description: Any process that increases the frequency, rate or extent of the multiplication or reproduction of chondrocytes by cell division, resulting in the expansion of their population. A chondrocyte is a polymorphic cell that forms cartilage.
Identifier: GO:1902732
Synonyms: positive regulation of cartilage cell proliferation; positive regulation of chondrocyte cell proliferation; up regulation of cartilage cell proliferation; up regulation of chondrocyte cell proliferation; up regulation of chondrocyte proliferation; up-regulation of cartilage cell proliferation
Parent terms: is a positive regulation of cell population proliferation
Regulates: positively regulates chondrocyte proliferation
Aspect: biological process
Evidence codes: IEA electronic annotation; ISS sequence or structural similarity

Genes annotated directly (4):
- LTF (lactotransferrin): involved in, ISS
- SIRT6 (sirtuin 6): involved in, IEA
- SIX2 (SIX homeobox 2): involved in, IEA
- SOX9 (SRY-box transcription factor 9): involved in, IEA
